# immunodeficiency 49

Organism: Rattus norvegicus
Source: Alliance of Genome Resources disease annotations
Evidence codes: IEA electronic annotation

A T cell deficiency characterized by T cell lymphopenia, low T-cell receptor excision circles, impaired T-cell proliferative responses, dysmorphic facial features, hypotonia and severe global developmental delay that has material basis in heterozygous mutation in the BCL11B gene on chromosome 14q32.2.

Associated genes (1):
- Bcl11b (BCL11 transcription factor B): implicated via orthology, IEA based on BCL11B (Hsa)

Identifier: DOID:0111979
Synonyms: IMD49; SCID, T CELL-NEGATIVE, B CELL-POSITIVE, NK CELL-POSITIVE, WITH INTELLECTUAL DISABILITY, SPASTICITY, AND CRANIOFACIAL ABNORMALITIES; severe combined immunodeficiency 49; severe combined immunodeficiency, T-cell-negative, B-cell-positive, NK-cell-positive, with intellectual disability, spasticity, and craniofacial abnormalities
Parent terms: is a autosomal dominant disease; is a T cell deficiency; is a severe combined immunodeficiency
